Curated Gene Ontology annotations of one organism
Evidence codes: ISS sequence or structural similarity

extracellular region (cellular component, GO:0005576)
- G (Major surface glycoprotein G): located in, ISS

host cell plasma membrane (cellular component, GO:0020002)
- G: located in, ISS

virion membrane (cellular component, GO:0055036)
- G: located in, ISS

Organism: Bovine respiratory syncytial virus strain lelystad
